autosomal recessive nonsyndromic deafness 66
Danio rerio, Alliance of Genome Resources disease annotations

An autosomal recessive nonsyndromic deafness that has material basis in mutation in the DCDC2 gene on chromosome 6p22.

Identifier: DOID:0110517
Synonyms: autosomal recessive deafness 66; AUTOSOMAL RECESSIVE NONSYNDROMIC HEARING LOSS 66; DFNB66
Parent terms: is a autosomal recessive nonsyndromic deafness
Evidence codes: IEA electronic annotation

Associated genes (1):
- dcdc2b (doublecortin domain containing 2B): implicated via orthology, IEA based on DCDC2 (Hsa)
